SHSY5Y
Homo sapiens, Harmonizome dataset DepMap CRISPR Gene Dependency

Neuroblastoma cell line (Cancer Dependency Map)

Link: https://depmap.org/portal/cell_line/ACH-001188
Set type: cell line
Association: gene-cell line associations by sensitivity of cell line to gene knockdown
Measurement: relative cell proliferation

Genes (854):
MAB21L1, CLEC2L, ALK, LAMB1, CLMP, MTURN, FGF2, F7, G0S2, SELENOO, DUSP28, KHK, ZFYVE28, LDLRAD2, CES1, MTARC1, IAH1, MTARC2, MEIS2, LBH, EGLN3, HAND2, GARIN1A, PRICKLE1, TNFSF13B,
MPND, GGCT, TERF2IP, IFT172, GJC1, DGKE, PRR29, CENPB, WNT3A, CDC14B, TNIP3, NKX1-2, STK16, RPS6KL1, SOX11, TMBIM1, HERPUD2, ADAMTS1, CRYGN, TMEM200B, ISL1, ALX4, PHOX2A, APOB, RYR2,
GALNT2, COA8, ZNF768, CADM1, LRATD1, MARCHF10, ZFPM1, IGF2, ATG4D, HNRNPLL, DNAJB9, ATG4B, CDKN2AIP, CDK2AP1, RFPL4B, TPP2, DLX5, GRP, MYO5B, ZNF70, AEBP2, LAMB3, GPR137B, TMEM229A, FOXR2,
GPD1L, KCTD1, PARP12, EHMT1, IGFBP1, PLBD2, TBX21, H2AZ2, QDPR, RAP2A, SATB1, MID2, LRRC10B, IGFBP3, UPB1, GRTP1, CDH7, CYS1, ATXN7L1, NOD1, GPR156, XAF1, KLRG2, LYST, SLC27A4,
HS1BP3, PRSS12, SCN3B, HYCC2, FETUB, PHOX2B, COX6B2, NRP1, PNKD, ZNF185, CCN6, BCAS3, NKX2-3, NIT1, CDKAL1, GABRE, ZDHHC2, HAAO, MAP2K2, BDH2, NMB, MAP3K20, PYGL, NABP2, CARD11,
TRPM6, C1orf74, FAM107A, TMED4, PVRIG, TLE1, MYT1, RPS6KA5, MPZL1, ZNF746, PSPH, PTPN21, RELL1, MPV17, SWSAP1, EVL, REP15, TSPOAP1, PRL, CDHR1, TSPYL4, MSI1, PSME2, ADPRH, CEP295NL,
STH, MARCHF11, YAF2, MAST4, TPO, SV2C, PRCD, TTC9, RASA3, NDUFAF2, SLC5A1, SIMC1, NLGN4X, HOXC4, KCTD12, PCSK4, CITED1, RBM34, FGD1, SLC22A2, PTRH1, UCN, EEF1AKMT4, OVCA2, ADM2,
MGAM, PYCR1, PBX3, ZNF397, ABCG5, FGF22, SHISA3, ANKRD6, TMEM163, IFT56, NTN1, FNDC4, DAGLB, C10orf105, LRRC75A, ZFHX3, HSPA6, MAGEH1, PTGER3, SLC30A5, ZNF747, CYB561, VWA1, GABRG3, TMCO4,
SIGMAR1, LRRC73, NUDT11, RILPL2, PCTP, SERPINA4, BHMT2, CAPN14, ARID3B, WNT4, BAD, HPS4, FEZ2, FBXO22, PBX1, SYT13, TESMIN, ANKMY1, CCDC62, RTL1, CEP170, H1-10, NUAK2, TXNL1, PUM2,
CIMIP2C, MT1M, UBR2, OCLN, CAND2, UBE2E3, ZNF695, NRG3, ANKRD10, LYPLA2, FAM177A1, CERCAM, SQOR, SLC9D1, CLDN7, CD3E, CARD16, CYP21A2, COPS9, RGN, TSPAN7, OPRL1, RPS6KC1, HAVCR1, TSACC,
ARSA, PRAF2, ZNF69, MED13L, UBE2O, OTULINL, PTPRG, GNAO1, RAB3D, PPP1R27, EEF1AKMT2, PRR15, GALK1, CTSF, CR1L, C8orf33, OR9G1, COMMD6, FSBP, RAB33B, METTL23, SDC2, L1CAM, RTN4RL2, RIMBP3,
NT5C, KRTAP10-8, HNRNPA0, TXLNG, POU4F2, RHBDD2, PLPPR2, KIF3C, ABCC1, ID4, KCTD16, PCDH19, SCTR, ATOH7, RIMS2, CT47B1, SRSF4, MOBP, ALDH3A2, TMEM129, ZSWIM6, NFATC3, RAX, RASGRF2, EML5,
JAZF1, FAM185A, CCNY, PCDHA4, CYP2A13, SLC35A1, HES4, CHRAC1, PARD6G, KLHDC8A, MSI2, SHBG, TRMT1L, PTOV1, SPEF1, ARV1, VSNL1, TRPC5, CCNL2, KLHL42, PTF1A, MARCHF4, CA7, KIAA1328, FAM120B,
DPPA5, CAMKK2, KCNA1, LIMD2, PATZ1, UBE3D, POLM, FBXO45, CDX4, SGCA, TMEM247, DYNLT1, GPRIN2, LIPE, JPT2, MICOS13, DRC8, MBLAC2, MRC2, TTC28, PIM3, TMEM140, NIBAN1, DCST1, PACSIN3,
PRXL2C, RGMA, CLTB, HOXD13, CAMK2G, OSTM1, RMND5B, NKX6-3, CENPF, KIF19, NIPSNAP3B, LRRC15, PXMP4, ZNF506, ZNF622, UGGT1, H3C7, MT1F, TK1, ESPN, CCDC85B, ICOSLG, CD27, SRARP, ATP5IF1,
H2BC26, CHRNG, SRRD, ECE1, GPR142, MKS1, ZFR, PTCH1, GK5, SMIM18, TESK1, WRAP53, NPY, MORN4, SSX5, PCM1, MOGAT3, ROPN1L, STT3B, REXO2, DPY19L2, CH25H, KLF2, AMFR, ARMS2,
SSX1, INSR, CD302, MKRN1, BRK1, EFHC2, GPR31, MBD3, RETREG2, SGSM1, MT1X, PODXL2, COMTD1, ZDHHC22, ZNRF2, MEMO1, MCCC2, PFKFB4, WBP2NL, OR2S2, NPB, EPCAM, C14orf180, BMP6, GALNT7,
TNFRSF1B, TRIM46, P2RX4, TPD52L3, SEPTIN4, NME3, CD38, WNK3, RHOXF2, ETNK2, PLD5, APOC1, CISH, CNIH1, CYTH1, DMBT1, DRD2, STRN, IRX3, KDM5A, SCN5A, CACNA1S, F2, FUT1, NME8,
SLC4A1AP, CXorf38, PLAC9, VKORC1L1, STRIP2, LACTB, ADRB2, HPD, NPL, NDUFV3, PMS2, TTC39C, SERPINA6, ARLN, CHAMP1, GJB7, GAA, YBX2, NARF, SGPP1, NUDCD2, NR1D2, ZNF786, SH2B1, CHST13,
MIOX, MTFR2, C9orf43, HOXC10, CA11, MYO18A, SAMD15, RIPPLY2, SIPA1L2, NPHP4, CCDC120, SLC12A5, RAC3, ARL5B, CHCHD10, FZD9, APC, EGLN1, PROCA1, PGLS, CDC42EP4, TTC38, DNAJB2, S100P, ASIC4,
METTL2A, CACNA1B, TJP1, STK25, ADSS1, MPO, VSTM5, NEK9, TMCO5A, LRRC26, FBXL13, GPBAR1, SELENOH, MZF1, OR4D2, GFRA4, CEP43, SLC12A3, HOXA13, CDH2, MT1HL1, ITGB8, TMEM143, AFF4, CYP46A1,
KAT2B, SLC16A1, FBXW4, MRI1, SPNS3, WDR83OS, TBC1D23, CELF5, ANO7, LGALS8, RIIAD1, KRT4, DGKA, ALKBH7, WDR38, ACVR1B, KCTD7, SLC47A2, LSP1, OR2F2, SLC25A10, FMN2, MSH3, BLOC1S6, RAB23,
ESPNL, SLC37A3, SYT12, TATDN3, GLIS2, SETX, ERCC5, PPM1D, RASGEF1C, ZFAND5, GOT2, CUEDC1, TYW2, GDPD1, SLC47A1, KCNC4, RSPH6A, GZMM, MRFAP1L1, ROCK2, NPBWR2, SREK1, COL18A1, CDK13, HMX1,
GALM, DAXX, TNNI2, LDB1, OTOP2, TMEM62, HOXD11, WASHC2C, CA4, BRD1, NFE2L3, UTS2R, SNX3, GGACT, C5orf15, DDR2, DSTYK, CLSTN1, NDUFS3, CCT8L2, APOC2, GON7, HTR2C, WWC1, LIN28B,
GIGYF1, TRIOBP, MSRB2, FHDC1, KLF13, ETV3, ICMT, TBC1D1, SGTA, DEFB125, GBA1, TMPRSS13, SLC30A9, NOS2, BTN1A1, PPIL6, TRIM61, FILIP1, OGA, PLIN4, RAB25, KIAA0319, GPRIN1, CYP27B1, FAAP20,
TMED9, GDF11, RBP1, THTPA, H2BC17, BCORL1, SHE, ID2, PKLR, PIEZO1, ABHD11, MAP1LC3A, FOXD3, IRS2, ERC1, TAF4, FGF14, CHST2, FGF11, FOXN3, UNC5CL, H4C1, SLC19A1, IZUMO4, NXN,
P4HB, TIGD6, LXN, PUS1, CENPX, ABHD14A, C1QTNF1, TJP3, PLIN2, DVL3, RTL10, TKFC, AFMID, TRAFD1, H4C2, SLC9A7, ATP6V0A4, ZMIZ1, SLC9A5, COL4A1, C11orf91, TEX19, ARL4C, SLC31A1, KRTAP4-3,
URGCP, CTIF, PCDHGA1, ZIC5, FGF18, FURIN, MARCHF3, ZNF496, QRICH1, CATSPERG, CST9L, SEMA4G, CBLN2, ASCL4, FLT3LG, ACVRL1, TRIM17, CHAC1, AGBL5, IMPG2, CLU, ARHGAP8, MAPK3, IKBIP, GARIN4,
ZNF827, NPEPPS, FAM181B, HOXD9, ALDH5A1, NRARP, EMID1, EDAR, ABHD15, CLK2, PLA2G4D, RP2, IGFBP7, FNBP1L, PRRT2, ZSCAN5A, ZNF771, FEZF2, FTO, RGS21, PM20D2, ELAVL4, EGR1, TMEM160, LRRC42,
CPD, CARTPT, CENPP, CEL, TBX6, AFAP1L2, PCOLCE, SLC35F3, FERD3L, SOS1, RRP1B, NAF1, LCT, SLC51A, SOX15, TP53I3, IQGAP2, DLX6, MOK, SARAF, HSPA14, USP53, RNF214, ERCC4, AQP10,
TIGIT, ARMC10, KCNG1, BAIAP3, P3H1, JMY, MAGED1, GSK3A, CLSTN3, PRMT2, TSPYL5, CHURC1, ZNF8, SPPL2C, TRH, SSUH2, TADA2B, COIL, HABP4, CCR8, PSMD9, TEDC2, HBEGF, SPACA9, ERICH5,
UBE2Q1, PTCH2, RANGRF, EED, SNCA, H3C4, PCGF6, CCDC74B, SETD1B, RASD2, ZNF469, MAP3K13, CYB561D1, NUDT10, HADHB, CIMIP5, PRDX2, RELT, GSC2, NTNG2, CRY2, SAFB, USP13, BACE1, CHPF,
SYT3, ZC3HAV1, CCSER1, APOC3, TRIM29, LMF1, LUZP1, ITGA6, CREG1, NOAZFP, STAT5A, TLN2, DUSP22, P2RX1, WSB2, TFF3, FLNC, PAK3, CAMK2N2, CLIP2, MLF1, TNMD, SMTN, CAMK4, C17orf58,
NXPE2, ATP2C1, XKRX, FANCF, YPEL1, MAIP1, TADA3, MYL6B, SMG8, ACTN2, AKAP14, HDAC10, KLK4, HEY1, TPH2, IGSF9, TMEM89, BARX1, NAA30, RAB3A, RNF39, ASB6, MAP7D1, FCMR, SRRM2,
ATPSCKMT, GRXCR1, NR2F6, DDB2
